Transcription factor: FAM200B (zinc finger BED-type containing 11)
Species: Homo sapiens
Database: ChEA3 tissue library, other lower GI
Content: genes co-expressed with the factor in samples of this tissue

Co-expressed genes (300):
MRPL13, LSM5, SFT2D1, SDHAF3, THOC7, TMEM126B, SMNDC1, POMP, MRPL50, FKBP3, CFAP36, TRMT10C, WASHC3, IFTAP, TDG, RBIS, IER3IP1, KGD4, RPL22L1, MRPS18C, PSMA3, POLR2K, GTF2A2, MAGOHB, CMC2,
ANAPC10, CHURC1, CMC1, LSM6, SNRPE, ZC3H15, HIKESHI, FAM185A, ALG5, PNPLA4, TMBIM4, ZCCHC10, UTP23, MRPL30, ZC2HC1A, TRIAP1, EXOSC1, GAR1, COA5, CETN3, HDDC2, MRPS14, SSR3, EXOSC7, C8orf76,
C18ORF21, TMEM14A, PUS3, C1orf52, TIMM8A, MRPL19, MRPS10, POLR1F, MRPL32, PBDC1, SREK1IP1, YBEY, YAE1, DMAC1, ZNF271P, EAPP, ATG12, SMIM20, NDUFB6, AK6, PFDN4, IFT52, SUB1, TPRKB, MTIF3,
NIT2, SSBP1, IFT57, CRIPT, BOLA2, MRPL47, NIFK, TM2D1, PDCL3, GTPBP8, SS18L2, MCTS1, SEC61G, MRPS28, HPF1, DUSP12, SUMO2, NUFIP1, BNIP1, DNAJC19, TIMM9, MRPL22, TSFM, SNRPG, HSPE1,
RWDD1, UQCC6, SLC25A26, NUDCD2, DNAJC12, METTL5, DDX50, RPP40, NDUFAF1, NUDT5, THYN1, BORCS7, UQCRB, EMC7, TCEAL8, SSB, MKKS, CDC37L1, MRPS22, CREM, EEF1E1, C11orf71, ERH, GTF2B, ACOT13,
ZNG1F, STX8, CCDC59, RTL8B, ING2, MSL3, SF3B6, LSM3, COIL, C14orf119, FAM204A, PIGP, RPP30, RAE1, MED10, BBS7, NDUFS4, PLGRKT, TAF9, CAMLG, PIN4, COA6, TOMM5, SPAG16, ARL13B,
EIF1B, CHCHD1, TEFM, TRAM1L1, MRPL15, HSBP1, NFU1, RRP15, PSMA1, TMEM126A, NTPCR, MED31, COMMD3-BMI1, MEAF6, TTC1, CCDC51, GET1, FSAF1, COMMD1, TCEAL1, GTF2H5, TMEM60, PCMT1, NDUFAF2, RBX1,
RPF2, TGS1, CTC-487M23.8, CDKL3, C1orf54, ARL3, PIGF, FKBP7, SMIM11B, PTRH2, ZFAND1, IMMP2L, MRPL40, RABIF, PSMA4, C12orf76, MAGOH, PAM16, SNRPF, MTRES1, NAA20, ANKRD13C-DT, DYRK4, FHIT, LXN,
RSBN1, COA4, ATOX1, ZCCHC9, EEF1AKMT1, TTC9C, MED30, PRDX4, KRT10-AS1, RPL22, ENY2, ADPRM, TATDN1, SRPRB, APOO, DNAJA2, SNRPD1, TMEM14C, EXTL2, ASCC1, COMMD6, BOLA3, POLR2F, ZSCAN9, POLR3GL,
CDC26, PSMG2, IFI27L1, RMND1, LPAR6, NIP7, ATP5MK, FAM86C2P, SDHAF4, CTC-281F24.2, LSM2, ARL10, RPL23AP82, NCBP2, UQCC5, SNRPB2, MRPS23, CDC40, RPL37A, EIF2B3, SPCS2, SARNP, ITGB3BP, TMEM177, TMEM14B,
GTF3C6, C11orf58, ELP4, SPIN2B, DGUOK, UXT, TM2D2, CISD2, NSMCE2, RPL32, STMP1, MRPS35, IMMP1L, TRAPPC2L, SNRPA1, SPCS1, MYCBP, POP5, TAF11, PHF5A, UBE2V2, DDX21, SNRPC, ELOC, CEP63,
TMC1, PPP2R3C, C18orf32, SDAD1, RAD1, COPS9, MRPL51, FABP5, PHAX, PSMA2, RP11-196G11.1, RPL39, ALKBH2, TMSB4XP4, CAMTA1, NHP2, FUNDC1, CIAO2A, EXOSC3, DCUN1D5, FUNDC2, MLF1, TMEM242, TIMM8B, NGDN
